Organism: Homo sapiens
Source: singleCellBase
Tissue: Thymus

Markers, PMID 32079746 (20):
CST7, RGS1, DTHD1, ARID5B, RNF19A, PRDM1, GZMA, ETS1, GZMK, CKLF, IL10, CNN2, SYTL3, CD6, SAMSN1, WNK1, SKAP1, DUSP2, DUSP4, CXCR4

Markers, PMID 32079746 (20):
ARID5B CD40LG CORO1B COTL1 CTLA4 FYB1 GIMAP4 ICOS LIMS1 MBP NR3C1 NR4A2 PASK PDCD1 PPP1CC RP11-455F5.5 SNX6 ST8SIA1 TIGIT TOX2

Markers, PMID 32079746 (20):
- SAMD3 (sterile alpha motif domain containing 3)
- CAMK4 (calcium/calmodulin dependent protein kinase IV)
- SCML1 (Scm polycomb group protein like 1)
- ITM2A (integral membrane protein 2A)
- CHI3L2 (chitinase 3 like 2)
- CYLD (CYLD lysine 63 deubiquitinase)
- SELL (selectin L)
- SATB1 (SATB homeobox 1)
- CTSL (cathepsin L)
- IL27RA (interleukin 27 receptor subunit alpha)
- NDFIP1 (Nedd4 family interacting protein 1)
- IFITM2 (interferon induced transmembrane protein 2)
- ABLIM1 (actin binding LIM protein 1)
- RPL17 (ribosomal protein L17)
- ID2 (inhibitor of DNA binding 2)
- DENND2D (DENN domain containing 2D)
- THOC7 (THO complex subunit 7)
- ADD3 (adducin 3)
- ARMH1 (armadillo like helical domain containing 1)
- GIMAP7 (GTPase, IMAP family member 7)

Markers, PMID 32079746 (20):
SLC2A3, CD69, RGCC, AP3M2, GIMAP7, LTB, GSTK1, TTC39C, MAL, CCR7, KLRB1, ANXA1, GPR183, ATP5PD, CCR6, RORA, TRAT1, KLF2, IL7R, RPL36A

Cell type: CD4 T cells, Thymus
Subtypes: CD4 CTL; CD4 PD1; CD4 TMEM
Papers: A cell atlas of Human thymic development defines T cell repertoire formation
